persistent hyperplastic primary vitreous
Homo sapiens, Alliance of Genome Resources disease annotations

A developmental vitreous disease that is characterized by leukocoria, strabismus and vision loss, caused by failure of primary vitreous and hyaloid vasculature to regress during embryological development.

Identifier: DOID:0060282
Synonyms: persistent fetal vasculature syndrome; persistent hyaloid arteries; Persistent Hyaloid Artery; persistent hyaloid vasculature; persistent hyaloid vasculatures
Parent terms: is a Eye Abnormalities; is a vitreous disease
Evidence codes: IAGP association of genotype and phenotype

Associated genes (1):
- ATOH7 (atonal bHLH transcription factor 7): implicated, IAGP
